Organism: Escherichia coli K-12
Source: Gene Ontology annotations
Aspect: biological process
Evidence codes: IEA electronic annotation; IMP mutant phenotype

Genes annotated directly (2):
- cdd (cytidine/deoxycytidine deaminase): involved in, IEA
- yqfB (N(4)-acetylcytidine amidohydrolase): acts upstream of or within, IMP PMID:31964920

Further genes annotated to more specific terms (4):
rihC rihA udp rihB

GO term: pyrimidine nucleoside catabolic process
The chemical reactions and pathways resulting in the breakdown of one of a family of organic molecules consisting of a pyrimidine base covalently bonded to a sugar ribose (a ribonucleoside) or deoxyribose (a deoxyribonucleoside).
Identifier: GO:0046135
Synonyms: pyrimidine nucleoside breakdown; pyrimidine nucleoside catabolism; pyrimidine nucleoside degradation
Parent terms: is a pyrimidine nucleoside metabolic process; is a nucleoside catabolic process; is a pyrimidine-containing compound catabolic process
Child terms with annotated genes: pyrimidine deoxyribonucleoside catabolic process (1); pyrimidine ribonucleoside catabolic process (4)
